Set: BRE1
Species: Saccharomyces cerevisiae
Database: YeastEnrichr library GO Biological Process 2018
Set type: genes annotated to a Gene Ontology biological process

Genes (26):
- RIF1 (DNA-binding protein RIF1)
- PDS5 (sister chromatid cohesion factor PDS5)
- JHD2 (histone demethylase)
- VPS75 (Vps75p)
- SET3 (histone-binding protein SET3)
- HST3 (NAD-dependent histone deacetylase HST3)
- UBP8 (ubiquitin-specific protease UBP8)
- XRS2 (Xrs2p)
- NUP60 (FG-nucleoporin NUP60)
- SET2 (histone methyltransferase SET2)
- EXO1 (Rad2 family nuclease EXO1)
- ARP4 (Arp4p)
- SMC6 (DNA repair protein SMC6)
- CPR1 (peptidylprolyl isomerase CPR1)
- SCC4 (cohesin-loading factor complex subunit SCC4)
- POL1 (DNA-directed DNA polymerase alpha catalytic subunit POL1)
- NHP10 (Nhp10p)
- FYV6 (Fyv6p)
- RCO1 (Rco1p)
- ESA1 (NuA4 histone acetyltransferase complex catalytic subunit ESA1)
- ARP8 (Arp8p)
- JHD1
- HST4 (NAD-dependent histone deacetylase HST4)
- SWC4 (Swc4p)
- ELG1 (Elg1p)
- HST1 (histone deacetylase HST1)
